# Greenberg dysplasia

Organism: Xenopus laevis
Source: Alliance of Genome Resources disease annotations
Evidence codes: IEA electronic annotation

An inherited metabolic disorder characterized by a defect in cholesterol biosynthesis resulting in fetal hydrops, severe shortening of all long bones with a moth-eaten radiographic appearance, platyspondyly, disorganization of chondroosseous calcification, and ectopic ossification centers that has material basis in homozygous or compound heterozygous mutation in LBR on chromosome 1q42.12.

Associated genes (2):
- lbr.S (lamin B receptor S homeolog): implicated via orthology, IEA based on LBR (Hsa)
- lbr.L (lamin B receptor L homeolog): implicated via orthology, IEA based on LBR (Hsa)

Identifier: DOID:0111588
Synonyms: autosomal recessive lethal chondrodystrophy with congenital hydrops; GRBGD; Greenberg Skeletal Dysplasia; HEM Dysplasia; HEM skeletal dysplasia; hydropic chondrodystrophy and prenatally lethal type
Parent terms: is a autosomal recessive disease; is a calcinosis; is a osteochondrodysplasia; is a inherited metabolic disorder; is a Hydrops Fetalis
